Gene list: fact
Species: Homo sapiens
Database: Harmonizome dataset GeneRIF Biological Term Annotations
Set type: biological term
Association: gene-biological term associations from literature-supported statements describing functions of genes
Measurement: association by literature curation

Genes (145):
- GRIN2B (glutamate ionotropic receptor NMDA type subunit 2B)
- SLC2A9 (solute carrier family 2 member 9)
- YBX1 (Y-box binding protein 1)
- SRD5A2 (steroid 5 alpha-reductase 2)
- CD40LG (CD40 ligand)
- NOTCH2 (notch receptor 2)
- SLC6A4 (solute carrier family 6 member 4)
- APP (amyloid beta precursor protein)
- GNAS (GNAS complex locus)
- ANXA2 (annexin A2)
- SETD2 (SET domain containing 2, histone lysine methyltransferase)
- NUPR1 (nuclear protein 1, transcriptional regulator)
- GSTO1 (glutathione S-transferase omega 1)
- AGO1 (argonaute RISC component 1)
- MACROD2 (mono-ADP ribosylhydrolase 2)
- SLC22A12 (solute carrier family 22 member 12)
- RNF20 (ring finger protein 20)
- USH2A (usherin)
- NOTCH3 (notch receptor 3)
- SUPT16H (SPT16 homolog, facilitates chromatin remodeling subunit)
- CASR (calcium sensing receptor)
- KIT (KIT proto-oncogene, receptor tyrosine kinase)
- NOS3 (nitric oxide synthase 3)
- IDH2 (isocitrate dehydrogenase (NADP(+)) 2)
- ADIPOQ (adiponectin, C1Q and collagen domain containing)
- CSNK2A1 (casein kinase 2 alpha 1)
- IL17A (interleukin 17A)
- BST2 (bone marrow stromal cell antigen 2)
- EIF4G1 (eukaryotic translation initiation factor 4 gamma 1)
- PLCB1 (phospholipase C beta 1)
- HTT (huntingtin)
- LRRK2 (leucine rich repeat kinase 2)
- CD44 (CD44 molecule (IN blood group))
- SMPD1 (sphingomyelin phosphodiesterase 1)
- PLP1 (proteolipid protein 1)
- MR1 (major histocompatibility complex, class I-related)
- CD40 (CD40 molecule)
- DCTN1 (dynactin subunit 1)
- SLK (STE20 like kinase)
- DRD4 (dopamine receptor D4)
- KHDRBS1 (KH RNA binding domain containing, signal transduction associated 1)
- C21orf91 (chromosome 21 open reading frame 91)
- PSEN2 (presenilin 2)
- HNRNPL (heterogeneous nuclear ribonucleoprotein L)
- IDH1 (isocitrate dehydrogenase (NADP(+)) 1)
- SV2C (synaptic vesicle glycoprotein 2C)
- STAT3 (signal transducer and activator of transcription 3)
- NPPB (natriuretic peptide B)
- CENPA (centromere protein A)
- POU1F1 (POU class 1 homeobox 1)
- CLCN1 (chloride voltage-gated channel 1)
- CHD1 (chromodomain helicase DNA binding protein 1)
- MMP9 (matrix metallopeptidase 9)
- H2AX (H2A.X variant histone)
- F5 (coagulation factor V)
- IL9 (interleukin 9)
- BRD7 (bromodomain containing 7)
- CARTPT (CART prepropeptide)
- UBQLN1 (ubiquilin 1)
- ANXA7 (annexin A7)
- SOCS3 (suppressor of cytokine signaling 3)
- COL3A1 (collagen type III alpha 1 chain)
- LIMD1 (LIM domain containing 1)
- CYGB (cytoglobin)
- GSTM1 (glutathione S-transferase mu 1)
- CERK (ceramide kinase)
- TNXB (tenascin XB)
- PPARG (peroxisome proliferator activated receptor gamma)
- CDKN2A (cyclin dependent kinase inhibitor 2A)
- MBNL1 (muscleblind like splicing regulator 1)
- TP63 (tumor protein p63)
- PIK3R1 (phosphoinositide-3-kinase regulatory subunit 1)
- SELL (selectin L)
- ABCC8 (ATP binding cassette subfamily C member 8)
- RRM1 (ribonucleotide reductase catalytic subunit M1)
- LCN2 (lipocalin 2)
- AGO2 (argonaute RISC catalytic component 2)
- CLCNKA (chloride voltage-gated channel Ka)
- AMH (anti-Mullerian hormone)
- ADAR (adenosine deaminase RNA specific)
- CXCL12 (C-X-C motif chemokine ligand 12)
- MTHFR (methylenetetrahydrofolate reductase)
- LGI1 (leucine rich glioma inactivated 1)
- SELE (selectin E)
- LHCGR (luteinizing hormone/choriogonadotropin receptor)
- FBN1 (fibrillin 1)
- MAPT (microtubule associated protein tau)
- TRIB3 (tribbles pseudokinase 3)
- FERMT1 (FERM domain containing kindlin 1)
- NKX2-1 (NK2 homeobox 1)
- PCNA (proliferating cell nuclear antigen)
- HLA-B (major histocompatibility complex, class I, B)
- TARDBP (TAR DNA binding protein)
- LMO2 (LIM domain only 2)
- COMT (catechol-O-methyltransferase)
- TP53 (tumor protein p53)
- COL1A1 (collagen type I alpha 1 chain)
- CHD7 (chromodomain helicase DNA binding protein 7)
- PERP (p53 apoptosis effector related to PMP22)
- S100A9 (S100 calcium binding protein A9)
- CFH (complement factor H)
- PARK7 (Parkinsonism associated deglycase)
- RAD51 (RAD51 recombinase)
- RETN (resistin)
- CLTC (clathrin heavy chain)
- OXT (oxytocin/neurophysin I prepropeptide)
- SNAP25 (synaptosome associated protein 25)
- FMR1 (fragile X messenger ribonucleoprotein 1)
- REST (RE1 silencing transcription factor)
- CLCNKB (chloride voltage-gated channel Kb)
- SCN9A (sodium voltage-gated channel alpha subunit 9)
- GAA (alpha glucosidase)
- AVPR2 (arginine vasopressin receptor 2)
- SSRP1 (structure specific recognition protein 1)
- PRKDC (protein kinase, DNA-activated, catalytic subunit)
- PGR (progesterone receptor)
- ATP2A1 (ATPase sarcoplasmic/endoplasmic reticulum Ca2+ transporting 1)
- MC4R (melanocortin 4 receptor)
- MEST (mesoderm specific transcript)
- FYTTD1 (forty-two-three domain containing 1)
- PTMA (prothymosin alpha)
- TCF3 (transcription factor 3)
- CFTR (CF transmembrane conductance regulator)
- CASP3 (caspase 3)
- PYY (peptide YY)
- GLI3 (GLI family zinc finger 3)
- ROS1 (ROS proto-oncogene 1, receptor tyrosine kinase)
- NFYA (nuclear transcription factor Y subunit alpha)
- FGFR3 (fibroblast growth factor receptor 3)
- PTPN11 (protein tyrosine phosphatase non-receptor type 11)
- LPA (lipoprotein(a))
- CENPH (centromere protein H)
- SELP (selectin P)
- BSG (basigin (Ok blood group))
- ABCA4 (ATP binding cassette subfamily A member 4)
- DRD1 (dopamine receptor D1)
- C9orf72 (C9orf72-SMCR8 complex subunit)
- APOBEC3F (apolipoprotein B mRNA editing enzyme catalytic subunit 3F)
- FOXP3 (forkhead box P3)
- PRDM9 (PR/SET domain 9)
- MYOG (myogenin)
- SLC39A6 (solute carrier family 39 member 6)
- TREML2 (triggering receptor expressed on myeloid cells like 2)
- SRD5A1 (steroid 5 alpha-reductase 1)
- MAPK14 (mitogen-activated protein kinase 14)
